GO term: histone H3K14 deacetylase activity, NAD-dependent
Species: Mus musculus
Database: Gene Ontology annotations
Description: Catalysis of the reaction: histone H3 N6-acetyl-L-lysine (position 14) + NAD+ + H2O = histone H3 L-lysine (position 14) + 2''-O-acetyl-ADP-D-ribose + nicotinamide. This reaction transfers an acetyl group attached to a lysine residue in H3K14 to NAD, producing nicotinamide.
Identifier: GO:0032041
Synonyms: NAD-dependent histone deacetylase activity (H3-K14 specific); NAD-dependent histone H3-K14 deacetylase activity; NAD-dependent histone H3K14 deacetylase activity
Parent terms: is a histone deacetylase activity, NAD-dependent; is a histone H3K deacetylase activity
Aspect: molecular function
Evidence codes: IBA biological aspect of ancestor; IDA direct assay; IEA electronic annotation; ISO sequence orthology

Genes annotated directly (2):
- Sirt1 (sirtuin 1): enables, IBA; IEA; ISO
- Sirt3 (sirtuin 3): enables, IDA PMID:19241369

Shown not to apply (1):
- Sirt3 : enables, IDA PMID:11056054
